# Thyroid Nodule

Organism: Homo sapiens
Source: Harmonizome dataset DisGeNET Gene-Disease Associations
Set type: disease
Association: gene-disease associations curated from genetic association studies
Measurement: genetic association by data aggregation from genome-wide association and other genetic association studies

Pathological nodule in the thyroid gland, often filled with colloid; some are indicative of adenoma or carcinoma. (BRENDA Tissue and Enzyme Source Ontology, BTO_0002617)

Genes (132):
- ACKR3 (atypical chemokine receptor 3)
- ACR (acrosin)
- ADCY6 (adenylate cyclase 6)
- ADRA1A (adrenoceptor alpha 1A)
- ADRA2B (adrenoceptor alpha 2B)
- ALB (albumin)
- ALK (ALK receptor tyrosine kinase)
- ALPI (alkaline phosphatase, intestinal)
- ALPP (alkaline phosphatase, placental)
- ANGPT2 (angiopoietin 2)
- APC (APC regulator of Wnt signaling pathway)
- APP (amyloid beta precursor protein)
- AR (androgen receptor)
- ARRB2 (arrestin beta 2)
- AZIN2 (antizyme inhibitor 2)
- BIRC5 (baculoviral IAP repeat containing 5)
- BMP1 (bone morphogenetic protein 1)
- BRAF (B-Raf proto-oncogene, serine/threonine kinase)
- BRS3 (bombesin receptor subtype 3)
- CALCA (calcitonin related polypeptide alpha)
- CCDC6 (coiled-coil domain containing 6)
- CCND1 (cyclin D1)
- CD274 (CD274 molecule)
- CD47 (CD47 molecule)
- CEACAM5 (CEA cell adhesion molecule 5)
- CHGA (chromogranin A)
- CLU (clusterin)
- CXCR6 (C-X-C motif chemokine receptor 6)
- CYP1A1 (cytochrome P450 family 1 subfamily A member 1)
- DICER1 (dicer 1, ribonuclease III)
- DPP4 (dipeptidyl peptidase 4)
- ECM1 (extracellular matrix protein 1)
- EDNRA (endothelin receptor type A)
- EGFR (epidermal growth factor receptor)
- EIF1AX (eukaryotic translation initiation factor 1A X-linked)
- ERBB2 (erb-b2 receptor tyrosine kinase 2)
- ETS1 (ETS proto-oncogene 1, transcription factor)
- ETV6 (ETS variant transcription factor 6)
- F9 (coagulation factor IX)
- FAP (fibroblast activation protein alpha)
- FLVCR1 (FLVCR choline and heme transporter 1)
- FOLH1 (folate hydrolase 1)
- FOSL1 (FOS like 1, AP-1 transcription factor subunit)
- FOXE1 (forkhead box E1)
- GADL1 (GAD like acidic amino acid decarboxylase 1)
- GATA3 (GATA binding protein 3)
- GDF1 (growth differentiation factor 1)
- GDF15 (growth differentiation factor 15)
- GFRA1 (GDNF family receptor alpha 1)
- GH1 (growth hormone 1)
- GHR (growth hormone receptor)
- GNB3 (G protein subunit beta 3)
- GPR42 (G protein-coupled receptor 42)
- GRK2 (G protein-coupled receptor kinase 2)
- GSC (goosecoid homeobox)
- GSTK1 (glutathione S-transferase kappa 1)
- GSTM1 (glutathione S-transferase mu 1)
- GSTO1 (glutathione S-transferase omega 1)
- GSTP1 (glutathione S-transferase pi 1)
- GSTT1 (glutathione S-transferase theta 1)
- HLTF (helicase like transcription factor)
- HMGA1 (high mobility group AT-hook 1)
- HMGA2 (high mobility group AT-hook 2)
- HRAS (HRas proto-oncogene, GTPase)
- HSD11B2 (hydroxysteroid 11-beta dehydrogenase 2)
- IAPP (islet amyloid polypeptide)
- IGF1 (insulin like growth factor 1)
- IGFBP3 (insulin like growth factor binding protein 3)
- IL6 (interleukin 6)
- IL6R (interleukin 6 receptor)
- ITGA6 (integrin subunit alpha 6)
- KCNJ6 (potassium inwardly rectifying channel subfamily J member 6)
- KIDINS220 (kinase D interacting substrate 220)
- KIT (KIT proto-oncogene, receptor tyrosine kinase)
- KRAS (KRas proto-oncogene, GTPase)
- KRT19 (keratin 19)
- LEP (leptin)
- LGALS3 (galectin 3)
- LPAR2 (lysophosphatidic acid receptor 2)
- MAGT1 (magnesium transporter 1)
- MMP2 (matrix metallopeptidase 2)
- MT-CO2 (mitochondrially encoded cytochrome c oxidase II)
- MT1A (metallothionein 1A)
- NCAM1 (neural cell adhesion molecule 1)
- NCOA4 (nuclear receptor coactivator 4)
- NIBAN1 (niban apoptosis regulator 1)
- NKX2-1 (NK2 homeobox 1)
- NRAS (NRAS proto-oncogene, GTPase)
- NTRK1 (neurotrophic receptor tyrosine kinase 1)
- PAX8 (paired box 8)
- PPARG (peroxisome proliferator activated receptor gamma)
- PPP1R13L (protein phosphatase 1 regulatory subunit 13 like)
- PPP3R1 (protein phosphatase 3 regulatory subunit B, alpha)
- PTCH1 (patched 1)
- PTEN (phosphatase and tensin homolog)
- PTGS2 (prostaglandin-endoperoxide synthase 2)
- PTH (parathyroid hormone)
- PTN (pleiotrophin)
- PTPN11 (protein tyrosine phosphatase non-receptor type 11)
- QPRT (quinolinate phosphoribosyltransferase)
- RASSF1 (Ras association domain family member 1)
- RET (ret proto-oncogene)
- RNH1 (ribonuclease/angiogenin inhibitor 1)
- SFN (stratifin)
- SHBG (sex hormone binding globulin)
- SHC3 (SHC adaptor protein 3)
- SLC26A4 (solute carrier family 26 member 4)
- SLC5A5 (solute carrier family 5 member 5)
- SLCO6A1 (solute carrier organic anion transporter family member 6A1)
- SMUG1 (single-strand-selective monofunctional uracil-DNA glycosylase 1)
- SST (somatostatin)
- SSTR2 (somatostatin receptor 2)
- SSTR4 (somatostatin receptor 4)
- STRN (striatin)
- TAS2R38 (taste 2 receptor member 38)
- TERT (telomerase reverse transcriptase)
- TFF3 (trefoil factor 3)
- TFPI (tissue factor pathway inhibitor)
- TG (thyroglobulin)
- TGFB1 (transforming growth factor beta 1)
- TMPRSS4 (transmembrane serine protease 4)
- TNFRSF8 (TNF receptor superfamily member 8)
- TNFSF8 (TNF superfamily member 8)
- TP53 (tumor protein p53)
- TPM3 (tropomyosin 3)
- TPO (thyroid peroxidase)
- TRPM3 (transient receptor potential cation channel subfamily M member 3)
- TSHR (thyroid stimulating hormone receptor)
- TTF1 (transcription termination factor 1)
- UROD (uroporphyrinogen decarboxylase)
- VEGFA (vascular endothelial growth factor A)
- XRCC1 (X-ray repair cross complementing 1)

Link: https://www.disgenet.org/browser/0/1/0/C0040137
